GO term: histone isonicotinyllysine deisonicotinylase activity
Species: Rattus norvegicus
Database: Gene Ontology annotations
Description: Catalysis of the reaction: N(6)-isonicotinyl-L-lysyl-[protein] + H2O = isonicotinate + L-lysyl-[protein].
Identifier: GO:0140229
Parent terms: is a histone modifying activity
Aspect: molecular function
Evidence codes: ISO sequence orthology; ISS sequence or structural similarity

Genes annotated directly (1):
- Hdac3 (histone deacetylase 3): enables, ISS; ISO
